# amelogenesis imperfecta type 1K

Organism: Drosophila melanogaster
Source: Alliance of Genome Resources disease annotations
Evidence codes: IEA electronic annotation

An amelogenesis imperfecta characterized by hypoplastic enamel of all teeth that has material basis in heterozygous mutation in the SP6 gene on chromosome 17q21.

Associated genes (1):
- Sp1 (Sp1): implicated via orthology, IEA based on SP6 (Hsa)

Identifier: DOID:0060945
Synonyms: AI1K; amelogenesis imperfecta, hypoplastic type IK; amelogenesis imperfecta, type IK
Parent terms: is a autosomal dominant disease; is a amelogenesis imperfecta
